Organism: Homo sapiens
Source: miEAA, miRTarBase mature

microRNAs (2):
- hsa-miR-21-5p
- hsa-miR-346

microRNA set: TAP1
